Organism: Homo sapiens
Source: Harmonizome dataset GO Biological Process Annotations 2023
Set type: biological process
Association: gene-biological process associations from curated gene annotations
Measurement: association by literature curation

Genes (17):
EDEM2, RNF139, AMFR, RNF185, MAN1A1, MAN1B1, MARCHF6, RNF5, EDEM3, RNF103, UGGT2, MAN1C1, SYVN1, UGGT1, MAN1A2, EDEM1, TRIM13

Gene list: protein alpha-1,2-demannosylation
Link: http://amigo.geneontology.org/amigo/term/GO_0036508
